Organism: Danio rerio
Source: FishEnrichr library GO Biological Process 2018
Set type: genes annotated to a Gene Ontology biological process

Genes (19):
- ch1073-291c23
- coch (coagulation factor C homolog, cochlin (Limulus polyphemus))
- col12a1a (collagen, type XII, alpha 1a)
- col12a1b (collagen, type XII, alpha 1b)
- col14a1a (collagen, type XIV, alpha 1a)
- col14a1b (collagen, type XIV, alpha 1b)
- col6a1 (collagen, type VI, alpha 1)
- col6a2 (collagen, type VI, alpha 2)
- col6a3 (collagen, type VI, alpha 3)
- col7a1 (collagen, type VII, alpha 1)
- matn1 (matrilin 1)
- matn3a (matrilin 3a)
- matn3b (matrilin 3b)
- matn4 (matrilin 4)
- si:ch211-106n13
- si:dkey-225n22
- slc35h1 (solute carrier family 35 member H1)
- vwa1 (von Willebrand factor A domain containing 1)
- vwa2 (von Willebrand factor A domain containing 2)

Gene list: growth plate cartilage chondrocyte morphogenesis (GO:0003429)
